# vestibular schwannomatosis

Organism: Saccharomyces cerevisiae S288C
Source: Alliance of Genome Resources disease annotations
Evidence codes: IEA electronic annotation

A schwannomatosis characterized by bilateral vestibular schwannomas or a combination of unilateral vestibular schwannomas, non-vestibular schwannomas, meningiomas, ependymomas, and specific eye abnormalities that has material basis in heterozygous mutation in the NF2 gene on chromosome 22q12.2. Eye abnormalities include juvenile subcapsular or cortical cataract, epiretinal membrane in a person less than 40 years old, and retinal hamartoma. This disease has been revised by international consensus. It was previously referred to as neurofibromatosis 2.

Associated genes (2):
- SNF5 (Snf5p): implicated via orthology, IEA based on SMARCB1 (Hsa)
- SFH1 (Sfh1p): implicated via orthology, IEA based on SMARCB1 (Hsa)

Identifier: DOID:0111252
Synonyms: ACN; acoustic neurofibromatosis; BANF; Bilateral Acoustic Neurinoma; bilateral acoustic neurinomas; bilateral acoustic neurofibromatoses
Parent terms: is a acoustic neuroma; is a schwannomatosis
